TERF2 (telomeric repeat binding factor 2)
Homo sapiens, ChEA3 tissue library, skin

Content: genes co-expressed with the factor in samples of this tissue

Co-expressed genes (300):
SLC36A2, SPATA1, NLRP12, BEND2, PSPN, MYT1L, TCF23, SVOP, TMEM130, RP11-566K19.12, CCDC198, CYP1A2, MEFV, YWHAQP5, ONECUT3, CFAP97D1, AC110926.4, SLC26A8, ABHD1, CTD-2521M24.4, FFAR4, BCL2L15, LINC03042, LILRA2, HCAR1,
STMND1, GRM6, USHBP1, CYP3A43, ATP1A4, DGKB, FRRS1L, SULT2A1, AMD1P4, CEACAM22P, RP11-586D19.1, DRC8, MOBP, SLC13A5, MPIG6B, CDC20B, CIBAR1P2, CTRC, DZANK1, HAMP, AC016712.1, AP006285.1, AP006285.2, PLEKHD1, SPMIP5,
RP11-77H9.1, SPIB, TMEM105, NPFFR1, RP11-229P13.2, TMEM266, POLN, LRRC74B, STRC, FCAR, MKRN9P, MRO, CLNK, CRX, CDH7, FCRL2, ZNF835, CYP17A1, GP2, PDCD6IPP2, ACOXL, ZNF843, MSANTD1, CFAP74, PLA2G2C,
IZUMO2, ADGRD2, ZNF556, PTCHD1, MYCBPAP, DHODH, RPS6P20, RP11-52B19.10, WBP2NL, ANKRD62, ZNF713, CDH17, RP11-15G8.1, KLHL26, RP11-809N15.3, KIF6, MLXIPL, ZNF620, KCTD19, C2orf81, HMGB1P39, RP11-58E21.1, KCNG4, DNAJC22, PDE4C,
MTND4P30, LRRD1, PPP5D1P, KCNK3, WNT9B, RP11-333E13.4, WDR31, TMEM191C, APOC1P1, CATSPERG, RP11-1348G14.1, CFAP68, CTB-134H23.3, KLB, CD300LG, ASB18, SCN3B, IAPP, AC111200.2, SIGLEC11, IAH1, VSIG1, CTB-167G5.6, RP11-307A17.2, TLR10,
MRPS17P1, AGXT, RHBG, NCMAP, AGBL4, AK9, CATIP, TTC16, PRR19, C3orf62, TERB1, TRIM73, DNAJC5B, PRSS40A, FAM186A, ZIM3, ZNF385C, F2RL3, BNIP3P37, PRR27, KCNA7, SAG, CTC-543D15.1, CCDC62, AC156455.2,
CIROZ, PTGES3L, Z97634.3, CTC-281F24.3, TPTE2P2, CABP4, AC008132.13, SRP14, SNTG1, ZBTB8B, CCDC27, MORN3, TMEM78, AL354828.1, NMUR1, SPCS1, C9orf85, NKAP, SRARP, CCNB3P1, MTFMT, DAND5, TSLIG1, SWSAP1, DOCK8-AS1,
RP11-583F2.1, RP11-208P4.1, RP11-346I3.2, PINLYP, OTUD6A, ZNF169, RP11-124D2.7, TNFSF14, HMGN2P46, TRAPPC2, ZNF382, AC073065.3, TLCD3B, HSD17B13, FAM9B, IL12RB1, RPLP0P2, CA5A, RSPH10B2, C5AR2, IYD, ZNF554, HAP1, RP5-1000K24.2, BNIP3P28,
TCAM1P, NWD1, CMB9-22P13.1, NPAP1, ZNF345, SCIMP, FER1L5, MDS2, ZDHHC8BP, VENTXP4, NUGGC, RP11-44F14.1, TSPYL1, ADRA1A, NAP1L6P, ATP6V0D2, AARD, TMEM213, NR1I3, SLC22A11, ZNF774, IFT25, FAM227A, CHST6, CSTL1,
AC005176.2, RP11-624J6.2, ZNF665, FLJ42102, NYAP2, SPRYD7, GEMIN6, TBXA2R, FAM74A4, AC009967.3, DFFB, RP11-310N16.1, OR51E2, SV2C, STMP1, FAM153CP, SH2D6, AC105339.1, EXOC3L2, EXD1, ZNF583, MISO1, GPR37L1, MTCO1P25, ZNF599,
AC019109.1, C2orf92, GPR82, DRAXIN, DIRAS2, MORF4L1, RP11-339B9.1, SLC11A1, RD3, PCDHGA8, AC010886.2, IZUMO1, ZNF969P, ASGR1, TMEM52B, ACKR2, CDHR4, ACSL6, ZNF716, NLRP8, RP11-804M7.1, IQCC, BCL2L14, SGSM1, POU5F1B,
CRPPA, PRND, SPACA6, MACROD2, DYNC2LI1, PPIL3, RP11-23E10.4, CAPZA1, SRP19, RP11-820K3.3, RP11-286N22.8, ZNF793, IARS2P1, MRLN, CTCFL, KCNC2, ARL11, RBM22P2, DNAAF6, AGMAT, MPLKIP, RP11-153I24.5, TAS2R4, CTD-2026D20.3, BTNL9
